# protoxylem

Organism: Homo sapiens
Source: Harmonizome dataset TISSUES Text-mining Tissue Protein Expression Evidence Scores
Set type: tissue
Association: protein-tissue associations from automated text-mining of biomedical literature
Measurement: association by text-mining

The first-formed xylem developing from procambium and consisting of narrow cells with annular, spiral, or scalariform wall thickenings. (BRENDA Tissue and Enzyme Source Ontology, BTO_0001135)

Genes (350):
LSM4, XPR1, LARS1, EIF5A, GUSB, SERPINB8, PAOX, MAP2K4, ATN1, SKAP2, TARS1, MGAT4C, PPAN, MGAM, MTR, RDH11, PPP1R17, AGPS, HPGDS, ALG11, EFS, CBS, MYB, WDR53, MTHFD1L,
TNNI3, INF2, UGDH, MLST8, COL18A1, WFDC13, IRF6, MANBA, HLA-DRA, GLUL, RPS19, MTSS1, POC1A, COMT, GCM2, UBAC1, ASNS, CTSD, NACAD, MS4A2, PCK2, CUTC, PCK1, POLR2A, SLC71A2,
ARF4, RBBP9, CAT, GSR, GLUD2, C1orf174, SIX1, POLE, TYR, CASK, UXS1, MATK, USP9X, SOD2, NHS, RHOC, ADH5, THUMPD1, TRPC4AP, SLC26A2, HGS, KIR2DL3, HOPX, ZNF174, PI3,
HIVEP2, GLUD1, TAP1, DUSP11, TNPO2, CDKN2A, ALB, KIR2DL1, TEF, PAX7, PPME1, PEG10, SLC35B4, XYLB, CRYZ, MDH1, IGSF9, NPEPPS, APOE, DBH, SLC5A4, SMOX, OPN1LW, OPN1MW2, SHMT2,
CRYGD, OPN1MW, GLE1, CINP, GFER, UGP2, ZNF318, CWC15, SPX, SIX2, CLMP, ASPG, GCDH, PRRC2A, NME1-NME2, PCBP4, PPCS, COPB1, HAS1, KLK15, BAZ2A, RPS3A, APLF, DNAH8, SIX6,
PNLIP, UGGT1, CS, CASD1, PRAMEF20, MN1, TMEM131, PFN2, GSTM1, GML, IFI44L, KIF22, SHMT1, GOLPH3, RETNLB, LOX, MIPEP, NETO2, PRAMEF12, TUB, NME2, MYLIP, OXSM, SIX5, GSDMA,
ETFA, BDH2, PRKAR1A, TAS1R2, FES, GALM, CCT2, CCT5, KAT6A, PTP4A3, ITGA2, EEF1A1P6, ZBTB25, ATAD3C, SLC35E2B, PAF1, MUSTN1, PRKACB, SIX4, EXOC7, ASB2, SMR3B, LINC00207, OPA3, MAN2A1,
CDH4, HHAT, SND1, SAMHD1, RNASE3, ACOT7, CCL24, MYCL, BBX, BCO1, PLS1, GSTA3, GSTA4, GSTA2, DNAJC22, IDI1, GSTA1, RNASE1, AGK, PCP4, HBD, F2, MAT1A, ACSL1, FBXO7,
RABAC1, LGALS4, MNT, PLAC8, DECR1, TCERG1, EEF1A1, PNMA2, MIB2, CSN1S1, PHC2, CEP104, ZFYVE1, TP53, RPS16, GLRX2, MTCH2, LAP3, CTSC, XPNPEP1, NLRX1, SMCP, HSPA4, DAND5, MMD,
ORM2, GOT1L1, ANGPTL7, MPIG6B, FEZF1, TMEM11, NPHS1, SIX3, MDH2, MAFF, INTU, BCHE, COLQ, CLNS1A, GSTP1, ZFR, CCDC34, F13B, STAB2, HK1, RECQL4, WDHD1, CHL1, PANX3, EFNA5,
PLCH2, SERPINB3, AHR, SRPX2, SERPINA4, MAN2C1, CALM3, CALM2, SPAG1, CALM1, CMAS, PHF1, DFFA, GBA1, TREH, XPC, MBNL1, CAD, UTY, WDFY2, ZNF347, HBB, APCS, PRDX6, RGMB,
TMEM51, CYP1A1, ALDH18A1, TOP1, NASP, KLHL27, LMNA, EPGN, GYPA, YJU2B, ARHGEF1, NOBOX, CLCN2, FUCA1, TP63, SLC35A2, HADHA, CNGB1, RB1, NRAS, THEM4, LGALS13, BCR, PFAS, DKKL1,
CFAP74, PANX2, TXN, GAPDH, NALF2, RBM10, HRAS, UAP1, CDIPT, ZHX2, LBR, OR10K1, DPP9, MNX1, ACLY, IL6, ATG4C, ILF3, MBD1, GLDC, ACP3, GLG1, PFN4, NUTM1, KCNK6,
ABAT, GPX5, GPX4, IDH2, FCN3, ALLC, DHRS2, RAB2A, HEXA, MID2, GPX1, HMOX1, ACSS3, SNRNP40, SHF, CYP4B1, ACHE, EXO1, ERBB2, TFAM, AMT, GALE, XDH, FEZF2, ATP12A
